# Feingold syndrome

Organism: Rattus norvegicus
Source: Rat Genome Database disease ontology annotations
Evidence codes: ISO sequence orthology

A syndrome characterized by variable combinations of microcephaly, limb malformations, esophageal and duodenal atresias, and learning disability/mental retardation.

Genes annotated directly (1):
- Mycn (MYCN proto-oncogene, bHLH transcription factor): ISO from ClinVar PMID:15821734; ISO from CTD PMID:19852433

Identifier: DOID:0060464
Synonyms: Brunner Winter syndrome; digital anomalies with short palpebral fissures and atresia of esophagus or duodenum; FGLDS; microcephaly and digital abnormalities with normal intelligence; microcephaly-digital anomalies-normal intelligence syndrome; Microcephaly, Mental Retardation, and Tracheoesophageal Fistula Syndrome
Parent terms: is a autosomal dominant disease; is a intellectual disability; is a microcephaly; is a syndrome; is a Congenital Limb Deformities; is a Tracheoesophageal Fistula
Child terms with annotated genes: Feingold Syndrome 1 (1)
